Organism: Mus musculus
Source: Enrichr library Allen Brain Atlas
Set type: genes expressed above or below the brain average in a brain structure
Resource: http://www.brain-map.org/

Up-regulated or higher (301):
Abcg8, Abhd16a, Aco1, Actr2, Acvr2b, Adcy6, Adora2b, Akirin1, Alkbh2, Alkbh8, Anapc13, Ap3s1, Apob, Arhgdia, Arpp21, Arsb, Ascc2, Bnc1, Atoh8, B4galt6, Bbip1, Bcl7c, Bmp4, Brpf3, Btbd3,
C10ORF35, C10ORF90, C11ORF53, C11ORF57, C12ORF66, C12ORF71, C4ORF26, C5ORF52, Cant1, Casp3, Cav2, Ccdc39, Ccdc54, Cckbr, Ccne1, Cd19, Cdc34, Cdc42se2, Cdhr1, Cebpa, Cenpt, Clk2, Cmpk1, Cntn5, Commd10,
Crh, Crhr2, Crk, Crtc2, Cry2, Csrnp2, Cxcl16, Cytip, Dab1, Dab2ip, Dedd, Dhrs11, Dhx34, Disc1, Dkk2, Dkkl1, Dnajc10, Dusp3, E2f2, E2f4, Ebna1bp2, Egr4, Eipr1, Endou, Entpd5,
Epha10, Epha3, Epha5, Epha6, Epha7, Eps8l1, Erc2, Ern2, Evi2b, Fam3c, Fat1, Fbf1, Fbrs, Fbxl6, Fbxo34, Fbxo45, Fcer2a, Fem1a, Ffar2, Fgd2, Filip1, Fis1, Fjx1, Fli1, Fras1,
Frzb, Fut2, Fyb2, Gadd45b, Gadd45g, Gadl1, Galk2, Galnt11, Gask1a, Gbp5, Gipc1, Gpa33, Grem2, Gtf2h3, Hand1, Has2, Hic1, Hip1, Hmbs, Hmgcr, Hs3st1, Hspa1l, Ift56, Igf2bp2, Ikbkb,
Il12a, Ilkap, Irag2, Irx6, Itga2b, Itgav, Kcnh5, Elk3, Kcnk13, Kcnk2, Kctd11, Klk5, Klk9, Kng1, Krt20, Lamc2, Lgals12, Lhfpl1, Lime1, Lingo2, Lins1, Lipg, Lmo7, LOC102723545, Lonrf3,
Lrrc57, Lrriq1, Lsm14b, Mcrs1, Med10, Med31, Mep1a, Mical1, Mmadhc, Mnx1, MORC2, Mrpl27, Mrpl44, Mrps5, MS4A6A, Mtf2, Muc20, Mxd4, Myh3, Nab1, Nagk, Nanos2, Nav1, Ndst4, Nectin3,
Negr1, Nmt2, Npbwr1, Npepl1, Nptx2, Nr0b1, Nrtn, Nsun5, Nudt1, Nudt14, Nup43, Nvl, Ocrl, Olfm1, Omg, Opn1sw, Os9, Otud6a, P4ha3, Paics, Pcdhb14, Pcgf6, Pcif1, Pcsk9, Pde4b,
Pde6d, Pdgfa, Pdzrn3, Pex5, Phf21b, Phyhipl, Pid1, Pknox2, Plk4, Ccn3, Plxnd1, Pnrc1, Poc1a, Podnl1, Polr2k, Ppfibp1, Ppm1g, Ppp2ca, Ppp2r2c, Ppp4r1, Prkci, Prkcq, Prpf39, Prph, Prr15l,
Ptn, Rab43, Rars2, Rasgef1c, Rgs14, Riok3, Rnf130, Rnf138, Rnpepl1, Rprm, Rrad, Rsrc1, Runx3, Samd4b, Sbno1, Sbsn, Scn11a, Scube1, Selplg, Septin5, Sgip1, Sh3gl3, Sh3kbp1, Siglecg, Six1,
Slc17a4, Dda1, Slc22a1, SLC22A24, Slc2a2, Slc35a4, Slc39a11, Slc68a1, Slc9a9, Snx18, Speg, Sptlc1, St14, Taf1a, Tafa2, Tctn2, Tfec, Tmem120b, Tmem247, Tmem35a, Tmem40, Tomm6, Tox3, Traf4, Trappc2l,
Trps1, Tssk2, Twist2, Txndc15, Tyrobp, Tyw2, UGT2B10, Usp10, Usp16, Vps37a, Vps4a, Xkr7, Xrcc6, Zbtb34, Zbtb48, Zcchc8, Zfand5, Zfp346, Zfp366, Zfp410, Zfp524, Zfp697, Zhx1, Zmynd15, ZNF595,
ZNF777

Down-regulated or lower (300):
Aatk, Acadl, Ache, Acss2, Adam30, Adgre5, Adgrv1, Adipor2, Agbl1, Agtrap, Ahcyl2, Ahnak, Aicda, Ak4, Akap12, Aldoc, Amigo2, Amy2b, Ankrd24, Ankrd55, Anxa5, Arhgap12, Arhgef10, Arhgef40, Arpc2,
Atp11a, Atp11c, Atp13a4, Atp7a, Atp7b, Avp, Avpr2, B3galt5, Bcam, Bend6, C16ORF13, C16ORF54, C1ql2, C21ORF62, Ca2, Calb2, Camp, Capn2, Cbln4, Ccdc146, Ccdc38, Ccdc61, Ccnd3, Cd151, Cd46,
Cd63, Cd83, Cdhr4, Cdnf, Ces4a, Cfh, Cfl2, Cgn, Cldn7, Clic3, Cmtm8, Col15a1, Col4a5, Cp, Cpxm1, Crebl2, Cryab, Cryba4, Crygn, Csf1, CSHL1, Csrp2, Gip, Ctif, Cxcl5,
Cxxc4, Cyp27a1, Ddc, Ddx31, Ddx55, Dennd1b, Dennd4b, Depdc7, Dio1, Dlec1, Dnmt3b, Dpysl3, Dydc2, Edil3, Elovl5, Emb, Esyt1, Fads6, Fam149a, Fancc, Fancm, Fbxl13, Fgfr1, Fnta, Fuz,
Fzd6, Gatm, Gbx2, Get1, Gfral, Ghrh, Gjb6, Glp1r, Glra1, Glra2, Glrx5, Gpc4, Gpr139, Gramd2b, Grb10, Gys2, Hccs, Hcn4, Hepacam, Higd1a, Hjurp, Hopx, Hormad1, Hvcn1, Igf2,
Il17rb, Il6st, Iqsec1, Isca2, Itga3, Itga8, Itih3, Kat2b, Kcng4, Kcnh8, Kcnj10, Kcnj13, Kcnj8, Kctd5, Kctd8, Klk6, Kndc1, Krt81, Krtdap, Laptm4a, Lcn9, Llgl1, Lmf1, LOC101928991, Lrig1,
Lrrc3c, Lsamp, Ltbp3, Mael, Maoa, Map4k2, Mapk15, Ebf3, Mc3r, Mcm8, Micall2, Minar1, Mki67, Mrps11, Mrps15, Msto1, Mthfd1, Mtm1, Nbas, Ndrg1, Ndufc1, Nenf, Nkain3, Nkain4, Nova1,
Nrbp1, Nsmaf, Ntn4, Odf4, OR3A3, Or4c3, Or51e1, Or51s1, Osbpl7, Osbpl9, P2rx5, P2rx6, Pacs2, Palb2, Pals2, Pank2, Pappa2, Paqr8, Pcolce, Phactr4, Phldb2, Pigt, Pilra, Pla2g7, Plcb4,
Pld5, Plekhh1, Plg, Plod1, Pnkd, Podxl2, Prdx1, Prkaa1, Prkra, Prom2, Prpsap2, Prr5l, Ptgds, Pmp22, Qrsl1, Rab20, Rab9b, Rarres2, Rasgrp3, Rassf8, Rbl2, Ret, Rassf4, Rnf13, Rp1,
Rps17, Rttn, Rwdd2a, Selenop, Sema4g, Sema7a, SERPINB1, Serpind1, Serpinf1, Slc11a2, Slc16a1, Slc1a7, Slc25a13, Slc25a15, Slc25a34, Slc2a4, Slc4a9, Slc6a11, Smarcd2, Sntb1, Snx22, Sp1, Spag4, Sparc, Spast,
Spo11, Spopl, Srebf1, St18, Stard9, Steap2, Syt15, Syt8, Taf9b, Taok2, TAS2R13, Tead1, Tektl1, Thsd4, Tie1, Tmem126b, Tmem190, Tmem239, Tmem41a, Tpcn2, Tpra1, Trmu, Tsc22d3, Tspan12, Tspan8,
Ttk, Ttc4, Ttyh2, Tubb1, Txnrd1, Tymp, Ube2u, Usp40, Usp54, Vamp1, Vat1l, Vwce, Vwf, Wnt2b, Wnt6, Zan, Zbtb49, Zfp423, Zfp689, ZNF559-ZNF177, ZNF566, ZNF567, ZNF726, Znrf4, Zpbp

Gene list: Piriform area, pyramidal layer
